Organism: Homo sapiens
Source: Enrichr library DisGeNET
Set type: genes associated with a disease
Resource: https://www.disgenet.org

Genes (13):
ABCC2, AR, BRD4, CRH, HR, MTHFR, PARP1, SRD5A2, SUPV3L1, TNFRSF10A, VDR, ZDHHC13, ZFP36

Gene set: Female pattern alopecia (disorder)
